# synaptic vesicle recycling via endosome

Organism: Macaca mulatta
Source: Gene Ontology annotations
Aspect: biological process
Evidence codes: IBA biological aspect of ancestor

Synaptic vesicle recycling where vesicles endocytosed via clathrin-coated pits re-acidify and refill with neurotransmitters after passing through an endosomal intermediate.

Genes annotated directly (1):
- BLOC1S6 (biogenesis of lysosomal organelles complex 1 subunit 6): involved in, IBA

Further genes annotated to more specific terms (4):
- ITSN1 (intersectin 1)
- EPHX4 (epoxide hydrolase 4)
- ITSN2 (intersectin 2)
- AP3D1 (adaptor related protein complex 3 subunit delta 1)

Identifier: GO:0036466
Synonyms: recycling endosome localization within postsynapse
Parent terms: is a synaptic vesicle recycling; is a intracellular transport; part of synaptic vesicle endosomal processing
Child terms with annotated genes: synaptic vesicle budding from endosome (2); clathrin-dependent synaptic vesicle endocytosis (2)
